# endoplasmic reticulum tubular network (GO:0071782)

Organism: Mus musculus
Source: miEAA, GO Annotations indirect mature

microRNAs (75):
mmu-miR-3082-5p, mmu-miR-3087-3p, mmu-miR-340-5p, mmu-miR-466l-5p, mmu-miR-30a-5p, mmu-miR-759, mmu-miR-181d-5p, mmu-miR-215-5p, mmu-miR-17-5p, mmu-miR-343, mmu-miR-142a-3p, mmu-miR-691, mmu-miR-150-5p, mmu-miR-1192, mmu-miR-19b-3p, mmu-miR-425-5p, mmu-miR-804, mmu-miR-495-3p, mmu-miR-377-3p, mmu-miR-181a-5p, mmu-miR-182-3p, mmu-miR-181b-5p, mmu-miR-344d-3p, mmu-miR-3474, mmu-miR-149-5p,
mmu-miR-410-3p, mmu-miR-329-3p, mmu-miR-30c-5p, mmu-miR-9-5p, mmu-let-7b-5p, mmu-miR-192-5p, mmu-miR-324-3p, mmu-miR-129-2-3p, mmu-miR-541-5p, mmu-miR-124-3p, mmu-miR-7b-5p, mmu-miR-3074-5p, mmu-miR-3110-5p, mmu-miR-1839-3p, mmu-miR-30b-5p, mmu-miR-30e-5p, mmu-miR-335-3p, mmu-miR-34b-5p, mmu-miR-344e-3p, mmu-miR-466i-3p, mmu-miR-15a-5p, mmu-miR-26a-5p, mmu-miR-758-3p, mmu-miR-1958, mmu-miR-129-1-3p,
mmu-miR-224-5p, mmu-miR-1896, mmu-miR-466d-5p, mmu-miR-301b-3p, mmu-miR-5127, mmu-miR-362-3p, mmu-miR-466q, mmu-miR-3113-5p, mmu-miR-136-5p, mmu-miR-30d-5p, mmu-miR-466i-5p, mmu-miR-3064-5p, mmu-miR-384-5p, mmu-miR-3085-3p, mmu-miR-466k, mmu-miR-466l-3p, mmu-miR-181c-5p, mmu-miR-24-3p, mmu-miR-190a-5p, mmu-miR-5125, mmu-miR-1912-3p, mmu-miR-875-3p, mmu-miR-3473c, mmu-miR-3470a, mmu-miR-208a-5p
